Organism: Mus musculus
Source: miEAA, miRTarBase mature

microRNAs (2):
mmu-miR-324-3p, mmu-miR-9-5p

microRNA set: Clip1
